Organism: Homo sapiens
Source: Harmonizome dataset Klijn et al., Nat. Biotechnol., 2015 Cell Line Gene Expression Profiles
Set type: cell line
Association: gene-cell line associations by differential expression of gene across cell lines
Measurement: gene expression by RNA-seq

High expression (532):
NFKBIZ, DRC10, TPCN1, KCND1, WFDC21P, NUDT6, GNG4, FGF2, HAS3, EEA1, KIRREL1, AMIGO2, USB1, DCAF6, MTHFD2L, BCO2, JMJD6, PTPRM, PGAM1, MRNIP, METTL23, IGFBP7, AFAP1-AS1, GNPDA2, TPK1,
USP40, STAT1, LDHA, CFAP184, VCAN, PFKP, ZC3H12A, TFPI, QPRT, RAB13, MCTP1, LINC01465, PLOD2, FEZ1, ENTPD7, BEND7, LRP4-AS1, ACSL4, SOD2, SPACA6, HKDC1, MPZL1, ACO1, SAMTOR, LRP4,
ANKRD17, DYRK3, PARD3, ADD3-AS1, EPHB2, AKR1B1, P4HB, RAB42, C3, DENND2B, SVIL, ZNF827, CEP170, SPDL1, ZNF319, RCN1, ZBED6, GLS, PYROXD2, CUL2, PRR13, JAK1, LTBR, LTBP4, PTPRJ,
LRIG3, DENND5A, BBS12, SHC1, ADGRA3, APBB2, NPLOC4, POGLUT2, MORC4, MRC2, MIR4800, PGS1, FLJ45513, MAEA, ARL16, CEBPD, UBTD1, SQOR, PAX8, PLCB4, ADH5, ELK4, UBTD2, WBP2, TMEM263,
ACOX3, SOWAHD, UTP25, ZNF608, STK32C, CRYZ, BNIP3, ITGB1, ARRDC3, PLK2, ARL4C, ABCA1, TBC1D8B, FAM43A, RBPMS, GLRX2, NTPCR, ARHGEF28, DHX40, LNPEP, MXRA7, HIPK2, BAX, MXD4, STAT4,
TOM1L1, TEN1, CC2D2A, ERAP1, CACYBP, PFKFB3, ZBTB20, IKBKE, SLC25A37, CPEB2, IKBIP, LOC100294362, NIT2, ADAP2, CEP126, VCF1, APPBP2, OCIAD2, WASHC2A, SLC41A1, RHBDF2, QTGAL, DOCK1, TNIP2, TNIP1,
AASDH, THSD1, SCG5, SLC11A2, CHMP6, TRIM38, SLC39A13, SLC60A1, SQSTM1, PHEX, IGDCC4, STXBP4, SLC16A4, LOC100507487, TWF2, PBXIP1, DNAPTP3, CCDC80, SAP30L-AS1, CD44, RPL13P5, FCHSD1, MTMR4, MBD5, ZDHHC16,
EXT2, CUEDC2, GLIPR1L1, TFG, COL16A1, DOCK4, MTRR, HDLBP, CLDN1, SYCE1L, SRP68, RNF121, AOX1, NDST1, ARHGAP1, ENO4, KLHL36, CHPF2, GBF1, MIR1307, ABI3BP, PRKCA, TNFSF9, BTN2A3P, HOXA3,
PLA2G15, ADD1, SDHAF2, EGLN1, IMPA2, PCGF3, DNMT3B, FNDC3B, PTPN14, DLG1-AS1, PHF21A, FAAP100, PACRGL, HDGF, NXPE3, TSPAN18, LOC100507156, SEMA3C, EVA1B, CLTC, EIF5A2, MRPS7, PLTP, TMEM164, TRIM37,
EXOSC1, DISP1, DSTNP2, CAMSAP2, NDUFAF8, BAIAP2-DT, TM4SF19, CFAP96, PLEKHH2, CDR2, NAV1, SEC24B-AS1, WBP1L, AMZ2, TNFRSF10B, DCBLD2, DEDD, RIPK2, SH3BP1, TM4SF19-DYNLT2B, PTPRB, ABCA12, BOD1L1, VMP1, IL20RB,
TRIM22, MAP3K21, HEATR6, ANPEP, TANC2, MIR671, ARL3, ACLY, PRDX6, TRIM5, LOC100128105, STAT6, MET, FPGT-TNNI3K, TERF1, ZC3H12C, MYLK-AS1, AFF1, TLR6, NR2F2, ENTPD4, FHOD3, MOV10, TK1, RNF213,
HGD, PML, ANGPTL4, CATSPER1, GCGR, FAM13A, NAT9, KCTD3, ADD3, SNORA50C, ZC3H11A, NIBAN1, TSPAN14, LOXL2, MAP3K12, SLC16A3, PPP2R3A, UBASH3B, ZNF664-FAM101A, YPEL2, RPTOR, RANBP3, ACMSD, SEC31A, GNA12,
DISC1, MKLN1-AS, FMNL2, LOC100506596, BCL9, TMEM51, LOC100289230, TRIM78P, CDKL5, C5orf15, PGCKA1, TEN1-CDK3, TIPARP-AS1, RNF144B, TMCC1-DT, NEAT1, LDHAL6A, PLAAT3, BIRC3, FBXL19, TSNAX-DISC1, DENND10, AFF4, MICU1, SH3PXD2B,
PLD1, NFE2L1, STRADA, DNM3, SHOX2, KCNIP4, SEC24B, FAM13A-AS1, FOSL2, GTF2F1, ARFIP2, MMS19, HGS, CALR, LOC100287944, IER3, PON2, QSOX1, LIF, PLIN2, PLEKHM2, ARMCX3-AS1, DYNC2LI1, NRP2, SOAT1,
LAMC1, C1S, TADA2B, SFT2D2, PCAT6, MLLT3, FAM114A1, MYLK, PTGFRN, BBX, MON1B, RILPL2, SNAPIN, BABAM2, COXFA4L3, NOP14-AS1, MLLT1, BEND3P3, MARCHF8, COX11, LIMCH1, ARMCX6, ETV6, RAB29, RAB1A,
ITGAV, SERPINE1, BNIP3L, MIR4687, TMEM165, FGD6, CSNK1G3, PRRC1, SLFN5, TRIM8, ARF1, BTN3A3, NIT1, LRP1, CSNK1D, GDF15, ITM2B, USP46-DT, DSTYK, CEMIP2, CREBRF, ZBTB37, RPS6KC1, PGM1, HPS6,
TIMM17A, SNHG16, CES3, CREB5, IKBKE-AS1, DNAJC10, ABLIM3, SEC61A2, CTSO, NUFIP2, COPA, GALNT2, ASPHD1, HOXA5, ELL2, BEX3, OTUB2, SNRPGP15, RFX1, CSTF3, DSE, COPB1, WSB2, ATG7, TBCE,
RAB9A, DYRK1B, EXOC7, PSMC5, SRGAP2B, HELZ, NCK1, USP46, NRP1, BET1, CDKN1A, CYREN, DCAF8, LIMK1, ZSWIM4, TLCD5, STARD3NL, MBTPS1, SOCS6, GOLPH3L, RRM2B, NUDT5, IL15, SLC35F5, UBE2E3,
TICAM2, LAMB1, B3GALNT2, DLGAP1-AS1, DNAH17, SIL1, MRPL17, CFAP221, SLC39A14, DNAAF19, GGA3, FANK1, BTN2A2, MCRIP1, MAGED1, TRPC4AP, FTSJ3, NDUFV2, EFCAB5, SRGAP2, RWDD2A, MRPL12, ZFYVE27, TBXAS1, SAMD8,
SMG8, RIC8B, ZNF281, CEBPB, AMMECR1, PCBD1, PDE6G, GLG1, USP32, LZTS2, RGS20, AFAP1L1, PPFIA4, CYB5D2, NBEAL1, SDCCAG8, RBM33, MPC2, PAPSS2, SMS, CD68, RALBP1, SNORD1C, DEGS1, TRNP1,
ABCC4, PFDN1, LOC100506314, CLIP3, OPN1SW, SMYD2, DNAH5, SIRPA, FDXR, MTX1, MIR1229, B4GALT7, KDM5B, MAFG, THBS2, UBA6-DT, ACBD6, TOR1AIP2, CCDC102A, OSGIN2, PTRH2, LRRN4CL, NR1H2, C11orf58, OSCAR,
MIR3652, CKLF-CMTM1, CCNG1, REEP5, NCEH1, HSPA12A, PLEKHA8P1

Low expression (668):
TBC1D13, HSD17B6, SLC5A10, TTLL5, H2BC17, SUSD2, NRL, SACK1G, HAUS2, TMC6, TNRC6C, TMOD1, FEM1A, USP16, KLF13, LRRC57, RASIP1, ACTR1B, FAM110A, C20orf204, LOC148709, WDR38, PAQR4, RALGPS1, NDUFA6-DT,
PRKCD, TMEM145, BAG1, MPZL3, MYB, DNAJC17, UBE2G2, TAF11, ZNF367, LYPD3, MED27, OVOL3, PPP6C, LRFN4, PRSS27, NEURL1, GLUL, LOC100506472, COL2A1, SLC27A3, MAN1C1, MYCL, CPT2, AMDHD1, BICDL1,
DISP2, ZNF233, TTC16, DQX1, SPOUT1, CATSPERG, SNHG7, PTAFR, SACK1E, ZSCAN29, C9orf78, KCTD15, ARHGAP45, TOR2A, TENT5C, ZFYVE19, ZNF252P, LIN52, OSBP2, RPRD1B, GPCPD1, ABHD6, MAP4K1, TRIB2, FUT2BP,
LOC100507656, GCH1, NKD1, VASH1, CENPP, REEP1, MYO1D, CXADR, EAF1, CNBD2, MCM3AP, ODF2, R3HDM2, PROX2, RAET1G, ARHGEF39, YTHDF1, TSTD2, RAD51, ENTPD5, MCM3AP-AS1, XKR8, ARID3C, CCNB2, MIR3651,
ZGLP1, MEF2B, CNNM3-DT, VRK1, PABIR1, RAB11FIP4, ADPRHL1, TTLL11, NSUN5, C5orf22, CYP51A1, TMEM191A, ZFP36L2, SFMBT1, CBX2, CMA1, SNORA84, PRODH, KAT14, MIS18A, DHRS2, RPP14, HIRA, GRHL1, LRRC75A,
TNFRSF13C, CDCA8, N4BP2L2-IT2, PAK6, PARP2, LINC01547, AP5M1, TTN-AS1, PDSS2, PCDHB9, BEND3, DYRK1A, PHF7, ZDHHC11B, ENDOG, PCBP1, TMEM203, STRBP, AQP1, E2F2, PRMT2IP, CPT1A, SET, WDR31, LOC100652894,
CHKB-DT, SMARCB1, GHDC, USP2, SLC39A3, KNL1, OIP5, PDE12, GINS1, OSGEP, RPSA2, DEF6, CCDC107, CABIN1, APBA3, SNRK, PHF2, ARIH2, TMEM38A, PDCL3P4, TRAPPC6B, CDK5RAP2, GFI1, COQ6, GATD3,
SMIM19, MIR4793, PLGRKT, ILKAP, CHADL, CEP78, CEP85, SAPCD2, CEL, LINC01816, HINT2, PPP1R13B, GNG7, SIPA1L1, TTLL9, HNRNPLL, LOC100506985, SLC25A25, SUPT16H, AKIRIN2, C9orf43, FAN1, PWP2, UCK1, HAUS5,
TMEM266, TRAIP, TIGD3, MVK, KIF15, LOC100130157, SERHL, MEGF11, EMILIN1, KIF22, TRIM54, TTF1, TADA3, LEO1, TOX4, BRPF1, SLC7A5P2, RCAN3, B4GALNT3, KAZALD1, STAC2, CD2BP2, GPR179, MIR600, SLC30A3,
LOC100132352, AQR, POLE3, CRNKL1, RTN4R, U2AF1, CHDH, FANCD2, STARD10, HMGCR, LOC390806, PTP4A3, CEP128, NUP188, RNF138P1, WARS1, RHOU, BAG5, ZNF770, DENND6A, CACNA1I, H2AZ2, SGO1, ZBTB43, NR4A1,
CDKN2D, GRAMD1B, GON7, KIF24, PPIP5K1, MTO1, SMIM45, CNTRL, PARP11, MFAP2, L2HGDH, EFR3B, FAM76A, RPUSD2, TP73, VCPKMT, ARPP19, MYLK2, DLEC1, PNLDC1, MIR3682, DDX11-AS1, SLC4A11, SMDT1, SDHAF1,
PCDHB13, PLXNA2, NECTIN1, FBXW2, ZNF506, CDC7, GCSHP3, FANCE, ZDHHC4, SLC27A4, SURF1, WDR5, HMGB3, ATRIP, ZNF747, FAM222A, SPG11, ZCCHC3, YJU2, DMAC2L, LOC100129534, H2AC17, PSMG3, ULK3, ADCK2,
DIS3L, LTV1, DOLPP1, TMEM121B, KIF9-AS1, SAXO4, BCOR, LOC401068, LOC100128361, THUMPD3, CARMIL3, WDR62, H1-10, PURB, NRDE2, RASD1, PPP2R5C, SNHG17, NRF1, DNTTIP2, NGDN, CDKN3, ARHGAP11A, CALM1, ABLIM2,
C2orf69, KIAA0586, ZNG1F, ZNG1E, SLC7A8, H19, HES6, TRMO, ABCA7, LCT, NDUFA6, RANBP1, ZNF763, DPH3, ZNF558, EIF2S1, TRMT6, CITED1, SH2D3C, SETD6, ZC2HC1C, SLC13A3, ZNF114, NT5M, RTL10,
PKMYT1, YWHAEP1, METTL17, DNAAF2, CNOT10, ZNF391, BCL2L2-PABPN1, ZNF473, KIFC1, ABHD3, SLC17A7, INIP, INO80C, LENG1, UBE2D3, CDC45, FBXO5, ILF3-DT, USP8, FUT1, ALOX12B, SNORA2C, DDRGK1, PHF5A, ZSCAN12P1,
PAXBP1-AS1, RABL6, ACYP1, TMEM198, RBM18, UBR7, TLE6, PAQR6, NSD1, SURF2, RAP1GAP, PHLDB3, RAET1K, GTF3C5, TMED6, DDHD1, RAB17, CDCA4, PREP, PREB, PPCDC, LYRM2, UNC5B, CDAN1, IGFBP2,
RCOR2, FBXO24, BMP8B, TSSK2, FANCM, ARVCF, RNF31, QRICH2, PET117, PSMA3-AS1, ZBTB42, CBX7, TTC9, NFX1, COQ4, WDR25, ZNF180, MPV17L2, MAPK1, G2E3, GNMT, LSM5, STK35, RCOR1, PAXBP1,
ZBTB46, DR1, KREMEN2, MMS22L, B3GNT2, BAHD1, MGC16142, MCM8, UBL7-DT, TPX2, PTGR3, MAPDA, MRS2, SLC25A17, TINF2, RGS11, NCBP1, WDR76, SERINC2, ETHE1, REPS1, CSRP1, BRMS1L, FANCD2OS, FUT2,
NAPB, MIR4657, E2F8, MTRES1, TPRN, RIOK1, SYT7, EID2, H2AC13, PRXL2B, TAMM41, NEMP1, SARM1, TBX1, KIAA1143, KCNJ14, CELSR3, CTDSPL2, C22orf15, SMIM12, ZBTB21, PODXL, ZNF266, TMEM86A, MAPK1IP1L,
NDUFAF5, SPTBN2, TP53RK, MTHFD1, ONECUT2, ZNF442, CORO2A, ZBTB32, FANCC, USP33, PABPN1, INTS15, WNT9A, ZBTB6, SLC29A3, ZNF184, SLC44A2, EFNB1, SIRAL2, C4B_2, LRP11, MGAT3, GINS3, SLC3A2, LINC00852,
ZBTB8A, SLC25A38, TOP1, PXMP4, CIPC, PIK3R3, CFAP157, SRGAP3, SF3A1, C21orf58, ZSCAN5B, NUDT8, SNORD119, IFI27L1, ENKD1, ZMYND19, CLUHP3, DONSON, SEPTIN7P2, RSPH1, PLCB2, ZNF200, DIPK1B, ASB6, LCMT2,
ARL10, ABHD16A, ZNF24, CENPA, EML5, WEE2-AS1, RAF1, SLC31A2, SEMA3B, WNT4, DAPK2, NMNAT1, TMEM25, RIMS3, IL17D, LRR1, GLE1, PTK6, ERG28, ACOT8, POLR3F, ARHGAP44, KNSTRN, GSTZ1, RMDN3,
RFK, DBF4, RRN3, ATP6V1B1, TRAPPC10, ATP6V0A2, GNAO1, MIR3653, C8G, PRDX2, TUBGCP4, MREG, TRIM27, ANGEL1, TMEM260, NUP214, SPATA1, DAB2IP, GUSB, NUSAP1, DLGAP5, ZNF407-AS1, NCF2, EXOC5, KHNYN,
FOXO6, PCMT1, ZBED4, BARD1, COA8, PPP1R3E, ALAD, TIA1, POLR2I, PTPA, RRM2, CASZ1, STS, INAFM2, CIDEB, RMI1, HBS1L, TCF20, RDH11, CATSPERQ, RACGAP1, SHLD1, INSR, PRPF6, TESK2,
MMEL1, SBK1, IFNAR1, SKA1, CRYBG2, CPSF2, CKB, PIGH, TTN, ARHGEF16, ZMYND12, LYSMD4, PCK2, DLGAP3, H3C2, SLC43A2, TTK, NR6A1, MIR1291, FDFT1, RPL15, BMP8A, DGCR6, BRF1, CHURC1-FNTB,
KATNBL1, INPP5J, EIF1B, ANO8, ARTN, LCLAT1, SKP2, ANP32B, USP1, IL17RE, ARPC5L, IL17RB, LINC02901, NUP43, UNC13B, ZBTB1, PPP4R3A, DMKN, ULBP1, POLDIP3, RWDD1, SNORD125, WNK2, GTSE1, SIRT6,
PCNA, SASS6, ABHD14A, GLMN, MGME1, ATAD2B, NDC1, SLC22A23, CENPW, ERI2, SAP25, TACR2, DSCC1, SRSF7, LMBRD1, RAPSN, GLCCI1, PHF10

Set: CAKI-1
